Organism: Homo sapiens
Source: Harmonizome dataset CTD Gene-Disease Associations
Set type: disease
Association: gene-disease associations by manual literature curation
Measurement: association by literature curation

Genes (12):
- IFNB1 (interferon beta 1)
- SLC10A1 (solute carrier family 10 member 1)
- LOX (lysyl oxidase)
- IFNA1 (interferon alpha 1)
- IFNA2 (interferon alpha 2)
- IFNAR2 (interferon alpha and beta receptor subunit 2)
- LOXL2 (lysyl oxidase like 2)
- IFNG (interferon gamma)
- IL10RB (interleukin 10 receptor subunit beta)
- HP (haptoglobin)
- CYP2A6 (cytochrome P450 family 2 subfamily A member 6)
- IFNGR1 (interferon gamma receptor 1)

Gene set: Hepatitis B
A viral infectious disease that results_in inflammation located_in liver, has_material_basis_in Hepatitis B virus, which is transmitted_by sexual contact, transmitted_by blood transfusions, and transmitted_by fomites like needles or syringes. The infection has_symptom fever, has_symptom fatigue, has_symptom loss of appetite, has_symptom nausea, has_symptom vomiting, has_symptom abdominal pain, has_symptom clay-colored bowel movements, has_symptom joint pain, and has_symptom jaundice. (Human Disease Ontology, DOID_2043)
Link: http://ctdbase.org/detail.go?type=disease&acc=MESH:D006509
